Organism: Homo sapiens
Source: Harmonizome dataset GO Biological Process Annotations 2015
Set type: biological process

Genes (9):
VTI1A, VTI1B, SEC22C, GOSR2, VAMP7, STX5, BET1, USO1, SEC22A

Set: vesicle fusion with golgi apparatus
The joining of the lipid bilayer membrane around a vesicle to the lipid bilayer membrane around the Golgi. (Gene Ontology, GO_0048280)
Link: http://amigo.geneontology.org/amigo/term/GO:0048280
